# brainstem

Organism: Danio rerio
Source: FishEnrichr library Anatomy GeneRIF Predicted zscore
Set type: genes predicted for the term from their co-expression with genes already linked to it

Genes (16):
col4a6, egfl6, epha4a, fgfr2, fras1, frem3, gli1, gli2b, hoxd4a, isl2a, meis1b, nr2e1, nr2f1a, nrarpb, pou3f2b, ptch2
